# epicardium

Organism: Danio rerio
Source: ZFIN single-gene phenotypes, by affected structure or process
Aspect: zebrafish anatomy

External layer of the heart.

Genes whose perturbation gives this phenotype (10):
- acvr1l (activin A receptor, type 1 like): (aplastic) acvr1l<tm110b/tm110b> ZDB-PUB-100427-14
- bmp4 (bone morphogenetic protein 4): (hypoplastic) bmp4<st72/st72> ZDB-PUB-100427-14
- cd93 (CD93 molecule): (increased size) cd93<cq29/cq29>; zf745Tg ZDB-PUB-161224-11
- clec14a (C-type lectin domain containing 14A): (increased size) clec14a<cq30/cq30>; zf745Tg ZDB-PUB-161224-11
- hand2 (heart and neural crest derivatives expressed 2): (aplastic) hand2<c99/c99> ZDB-PUB-100427-14
- il11a (interleukin 11a): (increased amount) il11a<uwk25Tg/uwk25Tg>; y1Tg/y1Tg ZDB-PUB-241114-59
- runx1 (RUNX family transcription factor 1): (hyperplastic) runx1<hg1/hg1> ZDB-PUB-200429-4
- tbx5a (T-box transcription factor 5a): (aplastic) tbx5a<m21/m21> ZDB-PUB-100427-14
- tgm2b (transglutaminase 2b): (cell decreased amount) ox182Tg; ox185Tg + CRISPR1-tgm2b + CRISPR2-tgm2b ZDB-PUB-200225-23; (cell decreased amount) ox182Tg + CRISPR1-tgm2b + CRISPR2-tgm2b ZDB-PUB-200225-23; (cell population proliferation increased occurrence) ox182Tg + CRISPR1-tgm2b + CRISPR2-tgm2b ZDB-PUB-200225-23; 1 more
- vclb (vinculin b): (increased amount) vclb<gd4Gt/gd4Gt> ZDB-PUB-160901-2; (cell population proliferation increased occurrence) vclb<gd4Gt/gd4Gt>; pd37Tg ZDB-PUB-160901-2; (hemorrhagic) vclb<gd4Gt/gd4Gt> ZDB-PUB-160901-2; 6 more

Further genes annotated to more specific terms (3):
alpk2 tcf21 wt1a

Identifier: ZFA:0005057
Parent terms: is a anatomical entity; is a portion of tissue; part of heart
Child terms with annotated genes: ventricular epicardium (3)
